Phenotype: increased level of histone gene mRNA during mitotic interphase
Species: Schizosaccharomyces pombe
Database: PomBase single-locus phenotype annotations
Description: A cell phenotype observed in the vegetative growth phase of the life cycle in which the amount of one or more histone RNAs measured in a cell is higher than normal (i.e. lower than observed in wild-type cells) during interphase of the mitotic cell cycle. Histone RNAs are transcribed from genes encoding histones.
Identifier: FYPO:0006414
Synonyms: increased level of histone gene mRNA during interphase of mitotic cell cycle; increased level of histone gene RNA during mitotic interphase; increased level of histone gene transcripts during mitotic interphase
Parent terms: is a increased level of histone gene mRNA during vegetative growth

Genes whose perturbation gives this phenotype (3):
- ams2 (GATA-type transcription factor Ams2): ams2delta (deletion, transcript expression level) PMID:17452352
- hip1 (histone chaperone Hip1): hip1delta (deletion, transcript expression level) PMID:17452352
- slm9 (histone H3.3-H4 chaperone, HIR complex WD repeat subunit Hip2): slm9delta (deletion, transcript expression level) PMID:17452352
